Organism: Gallus gallus
Source: Gene Ontology annotations
Aspect: biological process
Evidence codes: IEA electronic annotation

Genes annotated directly (1):
- CBARP (CACN beta subunit associated regulatory protein): involved in, IEA

Further genes annotated to more specific terms (4):
SESTD1, YWHAE, CALM1, GSTO2

GO term: negative regulation of calcium ion transmembrane transport
Any process that stops, prevents or reduces the frequency, rate or extent of calcium ion transmembrane transport.
Identifier: GO:1903170
Synonyms: down regulation of calcium ion membrane transport; down regulation of calcium ion transmembrane transport; down regulation of transmembrane calcium transport; down-regulation of calcium ion membrane transport; down-regulation of calcium ion transmembrane transport; down-regulation of transmembrane calcium transport
Parent terms: is a negative regulation of calcium ion transport; is a regulation of calcium ion transmembrane transport; is a negative regulation of cation transmembrane transport
Regulates: negatively regulates calcium ion transmembrane transport
Child terms with annotated genes: negative regulation of release of sequestered calcium ion into cytosol (1); negative regulation of calcium ion transmembrane transport via high voltage-gated calcium channel (1); negative regulation of calcium ion export across plasma membrane (2)
